Relations of Homo sapiens PRB3 in curated interaction databases, through Pathway Commons

PRB3 interacts with ALB (BioGRID) [PMID 4062880]; ANKK1 (IntAct/BioGRID) [PMID 32707033]; CDKL3 (IntAct/BioGRID) [PMID 32707033]; CLK1 (IntAct/BioGRID) [PMID 32707033]; GET3 (IntAct/BioGRID) [PMID 32296183]; NUAK1 (IntAct/BioGRID) [PMID 32707033]; PBX3 (IntAct/BioGRID) [PMID 32296183]; PPIF (IntAct/BioGRID) [PMID 32296183]; SCYL1 (IntAct/BioGRID) [PMID 32707033]; SGTB (IntAct/BioGRID) [PMID 32296183]; SH3GL1 (IntAct/BioGRID) [PMID 32296183]; SH3RF1 (BioGRID) [PMID 32296183]; SRPK1 (IntAct/BioGRID) [PMID 32707033]; TBRG4 (IntAct/BioGRID) [PMID 32296183]; TTK (IntAct/BioGRID) [PMID 32707033].